Relations of Homo sapiens HTR5BP in curated interaction databases, through Pathway Commons

HTR5BP interacts with GGA2 (BioGRID) [PMID 31076515].